Organism: Mus musculus
Source: Gene Ontology annotations
Aspect: biological process
Evidence codes: IDA direct assay; IEA electronic annotation; IMP mutant phenotype; ISO sequence orthology; ISS sequence or structural similarity

Genes annotated directly (5):
- Ell3 (elongation factor RNA polymerase II-like 3): acts upstream of or within, IDA (negatively regulates signal transduction by p53 class mediator) PMID:22768269
- Morn3 (MORN repeat containing 3): acts upstream of or within, ISO | involved in, IEA; ISO
- Nop53 (NOP53 ribosome biogenesis factor): involved in, IMP PMID:21804542
- Senp2 (SUMO/sentrin specific peptidase 2): acts upstream of or within, IDA PMID:21183956
- Taf3 (TATA-box binding protein associated factor 3): involved in, IDA PMID:18549481; IEA; ISO

Genes annotated directly: acts upstream of or within, ISO (4):
Fbxo31, Rbx1, Ufl1, Atm

Genes annotated directly: involved in, IEA; ISO (5):
Mdm2, Mdm4, Mlxipl, Rad54b, Sirt1

Genes annotated directly: involved in, ISS; IEA; ISO (4):
- Aars1 (alanyl-tRNA synthetase 1)
- Rnf34 (ring finger protein 34)
- Hapstr1 (HUWE1 associated protein modifying stress responses)
- Rffl (ring finger and FYVE like domain containing protein)

Further genes annotated to more specific terms (27):
Armc10 Atad5 Bcl2l12 Bdkrb2 Cd44 Cd74 Cep63 Dyrk1a Dyrk3 Kdm1a Marchf7 Mif Muc1 Pcbp4 Ppef1 Prkn Psmd10 Pttg1ip Rrm2b Rrn3 Sh3glb1 Snai1 Snai2 Triap1 Twist1
Yju2 Zfp385a

GO term: negative regulation of signal transduction by p53 class mediator
Any process that stops, prevents or reduces the frequency, rate or extent of signal transduction by p53 class mediator.
Identifier: GO:1901797
Synonyms: down regulation of signal transduction by p53 class mediator; down-regulation of signal transduction by p53 class mediator; downregulation of signal transduction by p53 class mediator
Parent terms: is a regulation of signal transduction by p53 class mediator; is a negative regulation of intracellular signal transduction
Regulates: negatively regulates signal transduction by p53 class mediator
Child terms with annotated genes: negative regulation of DNA damage response, signal transduction by p53 class mediator (17); negative regulation of intrinsic apoptotic signaling pathway by p53 class mediator (23)
